Organism: Homo sapiens
Source: Harmonizome dataset Pathway Commons Protein-Protein Interactions
Set type: interacting protein
Association: protein-protein associations from low-throughput or high-throughput protein-protein interaction data
Measurement: association by data aggregation

Genes (298):
ACAD11, ACTB, ACTN1, ACTN3, ACTR3, AKAP9, ANAPC5, ANKFY1, AP2A1, ARPC2, ASB2, ASCC3, ATG2A, ATXN2L, BICD1, BRD8, BRSK2, C1QBP, CCAR1, CCDC106, CDC16, CDC5L, CGN, CHM, CLASP2,
CLCF1, CLNS1A, CLPX, CNN1, COPB2, COPG2, CPSF6, CPT1A, CTNNB1, CTTN, CUL3, CWC15, CWC27, DAP3, DDX39A, DDX3X, DDX41, DDX50, DHX40, DLGAP4, DNTTIP1, EDC4, EEF1A2, EIF4B, EPB41L5,
ERAL1, ERC1, ESR1, ESR2, FAF1, FAM120A, FIP1L1, FLG, FLNA, FLNB, FLNC, FMR1, FTSJ3, G3BP1, GBF1, GFAP, GIGYF1, GNB3, GNL2, GNL3, GOLGA3, GOLGA4, GSN, GSPT1, GTF3C1,
GTF3C4, GTF3C5, GTPBP4, H1-2, H2AC19, HAT1, HCFC1, HCFC2, HEATR4, HNRNPR, HP1BP3, HR, HSPA6, HSPA8, HSPA9, HSPD1, HTATSF1, IFRD2, ILF3, IQGAP1, KATNAL2, KBTBD6, KBTBD7, KHDRBS1, KRI1,
LAD1, LARP1, LAS1L, LLGL1, LONP1, LRPPRC, LRRC1, LRRC59, LYAR, MARCKSL1, MED1, MED12, MED13, MED14, MED16, MED17, MED23, MED24, MED27, MED4, MIDEAS, MRPL10, MRPL11, MRPL12, MRPL13,
MRPL15, MRPL18, MRPL19, MRPL21, MRPL22, MRPL24, MRPL32, MRPL37, MRPL38, MRPL4, MRPL44, MRPL46, MRPL47, MRPL50, MRPL51, MRPL58, MRPL9, MRPS10, MRPS15, MRPS18B, MRPS2, MRPS21, MRPS22, MRPS23, MRPS25,
MRPS26, MRPS27, MRPS28, MRPS30, MRPS31, MRPS34, MRPS5, MRPS7, MRPS9, MTA2, MTM1, MYBBP1A, MYL6, MYLK2, MYO1C, MYO3B, NAT10, NBPF8, NCBP1, NCOA3, NOL6, NOP56, NRF1, NRIP1, NSMAF,
NSUN4, NUFIP2, NUP155, NUP188, NUP205, NUP214, NUP62, OBSL1, PABPC1L, PABPC3, PABPC5, PBRM1, PELP1, PES1, PHB1, PHB2, PI4KB, PIK3R4, PKP3, POLRMT, PRDX3, PRDX4, PREPL, PRKDC, PRKRA,
PROSER2, PRPF31, PRPH, PRRC2C, PSMD1, PTCD3, RACK1, RALY, RBFA, RBM10, RBM14, RBM25, RBM26, RBM43, RBM47, RBMXL2, RMDN3, RPAP2, RPF2, RPL13AP3, RPL17, RPL18A, RPL23, RPL23A, RPL29,
RPL32, RPL36, RPL36AL, RPL3L, RPL7, RPL7A, RPLP0, RPS11, RPS13, RPS16, RPS18, RPS24, RPS25, RPS26, RPS27L, RPS3, RPS4X, RPS4Y1, RPS6, RPS7, RPS9, RRBP1, RRP12, RTCB, SCN1A,
SDHB, SERBP1, SF3A1, SF3B3, SIN3A, SIPA1L2, SLC7A6, SMARCA5, SMARCC2, SMC1A, SMN2, SMTN, SND1, SPRR1B, SRSF2, SRSF5, SSR1, SUCLG1, SUCLG2, SYNGAP1, SYNJ2BP, TAF15, TCOF1, TEFM, TEX10,
TFAM, TFB2M, THOC6, TJP1, TJP2, TMA16, TMEM160, TMEM177, TOGARAM1, TRAP1, TRIM24, TSFM, TUFM, UBC, UIMC1, USP10, UTP18, VIM, WDR18, WDR36, WDR62, YTHDF1, ZC3H4

Gene set: MRPL45
mitochondrial ribosomal protein L45. Mammalian mitochondrial ribosomal proteins are encoded by nuclear genes and help in protein synthesis within the mitochondrion. Mitochondrial ribosomes (mitoribosomes) consist of a small 28S subunit and a large 39S subunit. They have an estimated 75% protein to rRNA composition compared to prokaryotic ribosomes, where this ratio is reversed. Another difference between mammalian mitoribosomes and prokaryotic ribosomes is that the latter contain a 5S rRNA. Among different species, the proteins comprising the mitoribosome differ greatly in sequence, and sometimes in biochemical properties, which prevents easy recognition by sequence homology. This gene encodes a 39S subunit protein. Alternative splicing results in multiple transcript variants. Pseudogenes corresponding to this gene are found on chromosomes 2p and 17q. [provided by RefSeq, May 2013] (NCBI Entrez Gene Database, 84311)
Link: http://www.ncbi.nlm.nih.gov/gene/84311
